Gene set: ventricular endocardium
Species: Danio rerio
Database: FishEnrichr library Phenotype GeneRIF Predicted zscore
Set type: genes predicted for the term from their co-expression with genes already linked to it

Genes (86):
- mcamb (melanoma cell adhesion molecule b)
- kif11 (kinesin family member 11)
- esama (endothelial cell adhesion molecule a)
- cdh5 (cadherin 5)
- hey2 (hes related family bHLH transcription factor with YRPW motif 2)
- ptch2 (patched 2)
- dusp6 (dual specificity phosphatase 6)
- cxcl12b (C-X-C motif chemokine ligand 12b)
- ephb4a (eph receptor B4a)
- igf2bp1 (insulin like growth factor 2 mRNA binding protein 1)
- tgfb3 (transforming growth factor, beta 3)
- plod1a (procollagen-lysine, 2-oxoglutarate 5-dioxygenase 1a)
- tbx20 (T-box transcription factor 20)
- ephb4b (eph receptor B4b)
- dysf (dysferlin, limb girdle muscular dystrophy 2B (autosomal recessive))
- gata4 (GATA binding protein 4)
- cldn5a (claudin 5a)
- fbn3 (fibrillin 3)
- heg1 (heart development protein with EGF like domains 1)
- etsrp (ETS1-related protein)
- aqp1a.1 (aquaporin 1 (Colton blood group) a, tandem duplicate 1)
- adgra2 (adhesion G protein-coupled receptor A2)
- smo (smoothened, frizzled class receptor)
- efnb2b (ephrin B2b)
- ajuba (ajuba LIM protein)
- alcama (activated leukocyte cell adhesion molecule a)
- lfng (LFNG O-fucosylpeptide 3-beta-N-acetylglucosaminyltransferase)
- lpp (LIM domain containing preferred translocation partner in lipoma)
- dld (deltaD)
- tmem88a (transmembrane protein 88 a)
- gata5 (GATA binding protein 5)
- dll4 (delta like canonical Notch ligand 4)
- kdrl (kinase insert domain receptor like)
- krt8 (keratin 8)
- zfpm1 (zinc finger protein, FOG family member 1)
- crip2 (cysteine rich protein 2)
- col18a1a (collagen type XVIII alpha 1 chain a)
- amotl2a (angiomotin like 2a)
- cdh2 (cadherin 2, type 1, N-cadherin (neuronal))
- erg (ETS transcription factor ERG)
- frem1b (Fras1 related extracellular matrix 1b)
- foxc1a (forkhead box C1a)
- flt4 (fms related receptor tyrosine kinase 4)
- atoh8 (atonal bHLH transcription factor 8)
- lama5 (laminin subunit alpha 5)
- pmelb (premelanosome protein b)
- tie1 (tyrosine kinase with immunoglobulin-like and EGF-like domains 1)
- stab2 (stabilin 2)
- wwtr1 (WW domain containing transcription regulator 1)
- jag2b (jagged canonical Notch ligand 2b)
- wnt5b (wingless-type MMTV integration site family, member 5b)
- sox18 (SRY-box transcription factor 18)
- nrarpa (NOTCH regulated ankyrin repeat protein a)
- scinla (scinderin like a)
- slit3 (slit homolog 3 (Drosophila))
- fn1a (fibronectin 1a)
- wls (Wnt ligand secretion mediator)
- vclb (vinculin b)
- pard6gb (par-6 family cell polarity regulator gamma b)
- myo18ab (myosin XVIIIA b)
- notch3 (notch receptor 3)
- ackr3b (atypical chemokine receptor 3b)
- rock2a (rho-associated, coiled-coil containing protein kinase 2a)
- lamb1a (laminin subunit beta 1a)
- cav1 (caveolin 1)
- kdr (kinase insert domain receptor (a type III receptor tyrosine kinase))
- notch1b (notch receptor 1b)
- tjp1a (tight junction protein 1a)
- zeb1b (zinc finger E-box binding homeobox 1b)
- hmcn2 (hemicentin 2)
- flt1 (fms related receptor tyrosine kinase 1)
- top2a (DNA topoisomerase II alpha)
- sele (selectin E)
- ednraa (endothelin receptor type Aa)
- ccdc80 (coiled-coil domain containing 80)
- dlc (deltaC)
- jam3b (junctional adhesion molecule 3b)
- yap1 (Yes1 associated transcriptional regulator)
- myh10 (myosin, heavy chain 10, non-muscle)
- gas6 (growth arrest specific 6)
- foxc1b (forkhead box C1b)
- sox7 (SRY-box transcription factor 7)
- creb3l2 (cAMP responsive element binding protein 3 like 2)
- hspa12b (heat shock protein family A (Hsp70) member 12B)
- egfl7 (EGF like domain multiple 7)
- akt2 (AKT serine/threonine kinase 2)
